NPAS1 (neuronal PAS domain protein 1)
Homo sapiens, ChEA3 tissue library, muscle

Content: genes co-expressed with the factor in samples of this tissue

Co-expressed genes (300):
YIF1B, FSTL3, C11orf24, SLC52A2, KLF16, ATOSB, CEP170B, FBXL16, TBC1D2, CHPF, IMPDH1, SLC35C1, CLCF1, HM13, CLPTM1L, NCLN, ELOVL1, CRLF1, SLC38A12, CD151, FRMD8, HCN2, SNAPC2, SLC25A22, TSPO,
GAS2L1, BAIAP2, SLC10A3, MFSD12, PRAF2, CDR2L, SDSL, SH3BGRL3, TLCD1, RIC8A, PLXNA3, CDKN1A, PXDC1, MICALL1, TMED9, TMEM214, PLOD3, PIEZO1, PRR7, SCAMP2, KCTD5, KRTAP2-3, MYDGF, SLC75A1, TLCD3A,
SRXN1, DOK1, AP2M1, NCDN, MBOAT7, TMEM59L, PHLDA2, SACK1G, TOR1A, YIPF3, CERCAM, LMF2, SLC7A1, SLC38A10, PYCR3, ARHGDIA, B3GAT3, NCSTN, VKORC1, FOXC2, CDC42EP1, SLC35A2, PRELID1, TMEM115, SIGMAR1,
ENG, MARCHF4, SPRYD3, SPATA2L, TPD52L2, SEC61A1, ACOT7, GFUS, P4HB, UBE2Z, YKT6, CHPF2, MGAT1, TMEM184B, SYDE1, VAX2, RAB11FIP5, FBXW9, EHD1, INF2, SLC9A1, RCN3, SH3GL1, LOX, PLK3,
GRINA, CHST3, NACC1, CYSRT1, SDF4, TUBB2A, CLBA1, PUSL1, ASB6, KDELR1, SPHK1, LRRC8A, SLC4A2, TGFB1, FOSL1, DNAJC5, PEA15, XPO6, SHC1, PI4K2A, PGLS, ERCC2, GBA1, KRTAP4-12, STX1A,
RNH1, PCNX3, YDJC, TRNP1, KRT33B, RELL2, RAB35, PPP1R18, RHOC, SLC35B2, DPP3, TNFRSF12A, GALNS, S100A16, ERGIC1, DPM2, ZYX, TCTA, TUBB6, CANT1, MTHFD1L, MOGS, LRRC59, EFEMP2, SEC14L2,
GMPPA, GNAI2, GSS, MARVELD1, ATP13A1, BAX, RPUSD1, PLOD1, MAN1B1, RHOG, CYB561D2, PVR, BET1L, TUBA1C, GANAB, FXYD5, G6PC3, KCTD11, KIF7, AP1S1, DDOST, ASPHD1, APRT, FAM174C, FYN,
RAB5C, RCE1, GNB1, ELF4, NDST1, KPRP, EXOSC4, CBARP, RP11-295K3.1, ATG13, MAGED1, CTSZ, LRFN4, PDLIM4, ARPC4, APMAP, ITPA, ALG1, SLC39A7, RGS19, GNB2, PLXNB2, COPG1, LRRC73, PLBD2,
ARFIP2, APC2, NCS1, PEF1, BCL2L1, SCAMP4, TBC1D10A, CTIF, SLC6A17, BCAP31, CKAP4, REEP4, NPDC1, AFAP1, ABHD14B, STK10, FKBP1A, NOMO2, TAX1BP3, ECM1, TFE3, NANS, RANGAP1, SLC25A1, ZNF668,
POFUT2, CTSD, CYB5R3, TRAM2, TNFSF4, MSTO1, IGSF8, GIPC1, EIF6, B4GALT7, TMED3, ARSA, CREB3, MAN2B2, BOK, ZDHHC5, EMP3, ZDHHC12, HARS1, MYO1C, CARMIL2, AP2A1, CCND1, PMM1, FOXD1,
KIF3C, PIAS3, OPN3, MXRA7, B3GALT6, ARL4D, PARVA, EXT2, GNA12, SURF4, SH3RF1, DUSP14, RPN2, RP11-443P15.2, CFL1, SNX17, CD99, TRMT61A, SERPINB8, SLC1A5, PES1, SRM, ITGB5, WDR1, VASP,
ADM2, SHISA5, SLC7A5, SLC66A1, TMEM256-PLSCR3, TGM1, GPX1, MMP17, CCDC137, PLCD1, ARPC1B, RNPEP, PRKCD, CHIC2, CERS2, VAV2, SEC24C, YIF1A, LMAN2, BAIAP2L2, TRAF4, GATAD2A, SLC39A13, ATP1B3, TFG
